hsa-miR-3147
Homo sapiens, Harmonizome dataset TargetScan Predicted Conserved microRNA Targets

Link: http://www.targetscan.org/cgi-bin/targetscan/vert_70/targetscan.cgi?mirg=hsa-miR-3147
Set type: microRNA
Association: target gene-microRNA associations predicted using conserved miRNA seed sequences
Measurement: association by computational motif search

Genes (57):
- ZNF687 (zinc finger protein 687)
- CCDC39 (coiled-coil domain 39 molecular ruler complex subunit)
- RPS29 (ribosomal protein S29)
- FZD2 (frizzled class receptor 2)
- CNOT2 (CCR4-NOT transcription complex subunit 2)
- DYRK2 (dual specificity tyrosine phosphorylation regulated kinase 2)
- SMDT1 (single-pass membrane protein with aspartate rich tail 1)
- UBAP2L (ubiquitin associated protein 2 like)
- FXR2 (FMR1 autosomal homolog 2)
- OPRL1 (opioid related nociceptin receptor 1)
- TGFA (transforming growth factor alpha)
- UST (uronyl 2-sulfotransferase)
- SMG1 (SMG1 nonsense mediated mRNA decay associated PI3K related kinase)
- MEFV (MEFV innate immunity regulator, pyrin)
- USP12 (ubiquitin specific peptidase 12)
- SNX20 (sorting nexin 20)
- TRAF7 (TNF receptor associated factor 7)
- SLC24A4 (solute carrier family 24 member 4)
- NCOR1 (nuclear receptor corepressor 1)
- PLEKHA8 (pleckstrin homology domain containing A8)
- DUSP4 (dual specificity phosphatase 4)
- ACOT13 (acyl-CoA thioesterase 13)
- ZNF449 (zinc finger protein 449)
- RRBP1 (ribosome binding protein 1)
- ANKS4B (ankyrin repeat and sterile alpha motif domain containing 4B)
- CCDC92 (coiled-coil domain containing 92)
- TNIK (TRAF2 and NCK interacting kinase)
- SRRM3 (serine/arginine repetitive matrix 3)
- ACVR2B (activin A receptor type 2B)
- SLC25A12 (solute carrier family 25 member 12)
- PPP3R1 (protein phosphatase 3 regulatory subunit B, alpha)
- HNRNPD (heterogeneous nuclear ribonucleoprotein D)
- COPG1 (coat protein complex I subunit gamma 1)
- ACP4 (acid phosphatase 4)
- SOX12 (SRY-box transcription factor 12)
- MAL (mal, T cell differentiation protein (MAL blood group))
- SNX27 (sorting nexin 27)
- CNP (2',3'-cyclic nucleotide 3' phosphodiesterase)
- HOXC8 (homeobox C8)
- TPSD1 (tryptase delta 1)
- KMT2D (lysine methyltransferase 2D)
- GIGYF2 (GRB10 interacting GYF protein 2)
- NCKAP5L (NCK associated protein 5 like)
- MYRIP (myosin VIIA and Rab interacting protein)
- HOXB8 (homeobox B8)
- PPM1D (protein phosphatase, Mg2+/Mn2+ dependent 1D)
- RORA (RAR related orphan receptor A)
- CSRNP3 (cysteine and serine rich nuclear protein 3)
- NOVA1 (NOVA alternative splicing regulator 1)
- SLF2 (SMC5/6 complex localization factor 2)
- KLK10 (kallikrein related peptidase 10)
- STX17 (syntaxin 17)
- TMEM135 (transmembrane protein 135)
- TTC28 (tetratricopeptide repeat domain 28)
- IRGQ (immunity related GTPase Q)
- ELFN2 (extracellular leucine rich repeat and fibronectin type III domain containing 2)
- DDX6 (DEAD-box helicase 6)
